Transcription factor: BHLHE41 (basic helix-loop-helix family member e41)
Species: Homo sapiens
Database: DoRothEA, low-confidence levels D and E
Confidence scale: A (highest, curated) to E (lowest, predicted from motifs or co-expression)

Confidence E, negative mode of regulation (362):
CCNT1 ITM2B IQSEC1 ATP6V1G1 CELF6 MARVELD1 DDIT4L COQ4 IRF2BP2 PLBD2 KLF15 CCL28 SUPT16H FAM3A CNR1 STX4 CCAR1 LNPK IRF4 PIAS4 COL8A2 TEX12 DNAJC16 NUP188 DCLK2
KCNU1 RC3H2 ZNF789 APLN ZNF84 CD83 AGTRAP BRDT FAM184A ZFYVE26 CYTH3 PLD4 NXPE3 ITM2C AIDA KLHL13 TIMM13 PIP4K2C TOM1 HLF POU2AF1 MED13L RNF146 ITGBL1 CRABP2
UQCC6 PLD3 PCNX2 SLC15A4 PDK1 FOXM1 ZNF706 PRDM5 RCAN3 SLC13A3 TMEM117 KLHL6 FRMD4A CNPPD1 VPS26A RIMOC1 ARL4C OSBPL8 AFF3 LZTS2 USP9X PFN2 WDR62 LACTB2 VPS33A
UGT1A1 KLHL12 LCN6 LAMP1 RHBDF1 CCDC8 STK17B DUSP1 PSME3IP1 PAK1 BROX CAPN6 SGO1 HNRNPD TSC2 SBNO1 ALG1 NTMT1 MRPL27 WWP2 PICALM BAX CDK14 CBX6 LPXN
LATS2 CADM1 FDX2 KDM4C TMC6 PTBP1 USHBP1 C19orf47 MACC1 MED28 PHF3 SLC25A32 MTM1 RAD9A B3GALNT1 GLB1L EIF4G1 SAE1 DOLK GNS KAT5 PPCS COL4A3 TVP23C UBE2B
ACOX1 ILF3 TDG GLOD4 RRAGB PPP1R3C PKN1 DENND2A PIERCE1 MLLT3 COPG2 SLC18B1 SUPV3L1 UAP1L1 MAGED2 SDF4 PROM1 DHPS RSPRY1 CDK20 HLA-DMB OGDHL MAGED1 ARFGEF2 RBM15
SIRT1 MEF2C THAP8 FCRL5 CLN3 BHLHE40 FREM1 CACNA2D4 MOXD1 CUL5 FAM117A HEXA CRB3 FAM107A GRAMD1B NR3C2 COMMD4 WASHC2A LEFTY2 PTCH1 CHIC1 HACL2 GTF2H1 UBE2E2 VEZT
ROBO1 ADAM15 SGCE SEMA4C DBP TSNARE1 MARF1 TRIM55 SDHAF4 NFATC2 QTRT1 SERTAD2 LYPD1 TBC1D12 SEMA3C RAB5A CX3CR1 WASHC2C GALNS PLEKHA2 SNRPA USP32 ZMYND12 ATOH8 NIBAN1
ESR1 BEX4 TMEM258 RASSF2 DVL2 APEX1 RIC1 SLC33A1 HLA-DOA CCND1 ZNF512 ARHGAP12 ST6GALNAC5 UFSP2 ALDH6A1 SAMHD1 USP28 CLCN5 LGALS3 ETV1 IGF2R COL4A4 HDAC5 RAB3GAP2 FUT1
LTAP1 ANKMY2 KIAA0513 PDE5A SLC35F6 SSPN FRMD6 GPNMB DRC3 CDK7 ARHGEF6 EEF1AKMT2 TSC1 MARCKS CAPN10 JUN EMC2 ZNF630 RSAD2 PDGFB NR1D1 OSGEP RELB EME1 MANBA
CRY2 PET117 MXRA7 TNFAIP3 PCED1B ZNF395 MLH1 HAPSTR1 RRAGD TMEM116 HLA-DPA1 FNDC3A ZNF430 SREK1 ARMCX1 MALRD1 MRPS2 LCN10 TBC1D32 XKR9 ERP29 ZNF280B GNB2 SPRED3 RHNO1
HLA-DPB1 IFI44L MICOS13 CXXC5 SUB1 SCPEP1 RETREG2 PACS1 CCSAP DENND6A UBAP2 HOXD11 ZC3H11A FGL2 LIN52 NTHL1 TNPO2 GNPTG ACTMAP YKT6 MORC2 FAM13A FGF13 HOXC5 UBE4B
TSR3 NUDCD3 FLCN NUBPL ZMYND15 RAB30 CSRP1 UQCRC2 ZNF292 DKK3 GAA CHAF1A ZC3H18 ITGA4 DCTN4 ADAM28 PER3 MARCHF8 DDIT3 CAMK1 FABP9 SORL1 ATP6V1H BLOC1S1 HDAC9
HPS5 PLD6 NPY1R TOB1 TAF6L CD27 GSAP TAGAP DEPDC1 HSPBAP1 MYOZ3 MCOLN1 ITGAX GIGYF2 WDR81 NR1D2 SLC61A1 CSTB NADK CCDC170 MINAR1 GXYLT2 EPB41L1 TRAPPC2L ARMCX6
B4GALNT3 TOM1L2 PHF20L1 TGFB2 ZNF827 FAS EFHB FZD8 RGL1 TULP3 HNRNPA3 MAPK3
